Set: Ganglioside GT1c (d18:1/22:1(13Z))
Species: Homo sapiens
Database: Harmonizome dataset HMDB Metabolites of Enzymes
Link: http://www.hmdb.ca/metabolites/HMDB12015
Set type: metabolite
Association: protein-metabolite associations by manual literature curation
Measurement: association by literature curation

Genes (39):
- B3GALT5 (beta-1,3-galactosyltransferase 5)
- B3GNT5 (UDP-GlcNAc:betaGal beta-1,3-N-acetylglucosaminyltransferase 5)
- CD1A (CD1a molecule)
- CD1B (CD1b molecule)
- CD1C (CD1c molecule)
- CD1D (CD1d molecule)
- CD1E (CD1e molecule)
- CPTP (ceramide-1-phosphate transfer protein)
- GBA2 (glucosylceramidase beta 2)
- GBGT1 (globoside alpha-1,3-N-acetylgalactosaminyltransferase 1 (FORS blood group))
- GLTP (glycolipid transfer protein)
- GLTPD2 (glycolipid transfer protein domain containing 2)
- GM2A (ganglioside GM2 activator)
- GPAA1 (glycosylphosphatidylinositol anchor attachment 1)
- LBP (lipopolysaccharide binding protein)
- NPC2 (NPC intracellular cholesterol transporter 2)
- PIGA (phosphatidylinositol glycan anchor biosynthesis class A)
- PIGB (phosphatidylinositol glycan anchor biosynthesis class B)
- PIGC (phosphatidylinositol glycan anchor biosynthesis class C)
- PIGF (phosphatidylinositol glycan anchor biosynthesis class F)
- PIGG (phosphatidylinositol glycan anchor biosynthesis class G (EMM blood group))
- PIGH (phosphatidylinositol glycan anchor biosynthesis class H)
- PIGK (phosphatidylinositol glycan anchor biosynthesis class K)
- PIGL (phosphatidylinositol glycan anchor biosynthesis class L)
- PIGM (phosphatidylinositol glycan anchor biosynthesis class M)
- PIGN (phosphatidylinositol glycan anchor biosynthesis class N)
- PIGO (phosphatidylinositol glycan anchor biosynthesis class O)
- PIGP (phosphatidylinositol glycan anchor biosynthesis class P)
- PIGQ (phosphatidylinositol glycan anchor biosynthesis class Q)
- PIGS (phosphatidylinositol glycan anchor biosynthesis class S)
- PIGT (phosphatidylinositol glycan anchor biosynthesis class T)
- PIGU (phosphatidylinositol glycan anchor biosynthesis class U)
- PIGV (phosphatidylinositol glycan anchor biosynthesis class V)
- PIGW (phosphatidylinositol glycan anchor biosynthesis class W)
- PIGX (phosphatidylinositol glycan anchor biosynthesis class X)
- PIGY (phosphatidylinositol glycan anchor biosynthesis class Y)
- PIGZ (phosphatidylinositol glycan anchor biosynthesis class Z (Gwada blood group))
- PLEKHA8 (pleckstrin homology domain containing A8)
- PLEKHA8P1 (pleckstrin homology domain containing A8 pseudogene 1)
